# PD227797

Organism: Homo sapiens
Source: Probes & Drugs

Targets (6):
- CYP1A2 (cytochrome P450 family 1 subfamily A member 2): biochemical pActivity 5.4
- CYP2C19 (cytochrome P450 family 2 subfamily C member 19): biochemical pActivity 5.9
- CYP2D6 (cytochrome P450 family 2 subfamily D member 6 (gene/pseudogene)): biochemical pActivity 5.6
- CYP3A4 (cytochrome P450 family 3 subfamily A member 4): biochemical pActivity 5.5
- HIF1A (hypoxia inducible factor 1 subunit alpha): biochemical pActivity 5.3
- SKA: biochemical pActivity 5.54
